LRRC1 (Homo sapiens): relations recorded in MSigDB transcription factor motif sets

LRRC1 has its expression controlled by ETS2; FOXF2; FOXO1; FOXO4; GABPB1; LEF1; REL; TCF3; TEAD1; ZBTB18.